# PD218719

Organism: Homo sapiens
Source: Probes & Drugs

Targets (6):
- FGFR1 (fibroblast growth factor receptor 1): biochemical pActivity 5.96
- FGFR2 (fibroblast growth factor receptor 2): biochemical pActivity 6.04
- FGFR3 (fibroblast growth factor receptor 3): biochemical pActivity 5.32
- FGFR4 (fibroblast growth factor receptor 4): biochemical pActivity 5.51
- KDR (kinase insert domain receptor): biochemical pActivity 6.39
- SRC (SRC proto-oncogene, non-receptor tyrosine kinase): biochemical pActivity 7.96
